GO term: dendritic cell dendrite assembly
Species: Homo sapiens
Database: Gene Ontology annotations
Description: Formation of dendrites, branched cellular projections (or cytoplasmic extension) that are extended from the surface of a dendritic immune cell, and which enable the cell to sample luminal pathogens and increase the surface area for antigen presentation to T cells.
Identifier: GO:0097026
Parent terms: is a plasma membrane bounded cell projection assembly
Aspect: biological process
Evidence codes: ISS sequence or structural similarity

Genes annotated directly (1):
- CCL21 (C-C motif chemokine ligand 21): involved in, ISS
